inward rectifier potassium channel inhibitor activity (GO:0070320)
Homo sapiens, miEAA, GO Annotations indirect mature

microRNAs (57):
- hsa-miR-584-3p
- hsa-miR-17-5p
- hsa-miR-203a-3p
- hsa-miR-3201
- hsa-miR-124-3p
- hsa-miR-107
- hsa-miR-4691-5p
- hsa-miR-4692
- hsa-miR-106b-5p
- hsa-miR-20b-5p
- hsa-miR-766-5p
- hsa-miR-4791
- hsa-miR-670-3p
- hsa-miR-873-5p
- hsa-miR-4277
- hsa-miR-520g-3p
- hsa-miR-5193
- hsa-miR-4645-5p
- hsa-miR-7-5p
- hsa-miR-660-3p
- hsa-miR-1911-3p
- hsa-miR-6165
- hsa-miR-3140-3p
- hsa-miR-4514
- hsa-miR-1261
- hsa-miR-4463
- hsa-miR-338-5p
- hsa-miR-4722-5p
- hsa-miR-4468
- hsa-miR-6753-5p
- hsa-miR-3973
- hsa-miR-6792-3p
- hsa-miR-556-5p
- hsa-miR-520h
- hsa-miR-548ah-5p
- hsa-miR-93-5p
- hsa-miR-106a-5p
- hsa-miR-34c-5p
- hsa-miR-4517
- hsa-miR-1238-3p
- hsa-miR-208b-5p
- hsa-miR-526b-3p
- hsa-miR-5004-3p
- hsa-miR-208a-5p
- hsa-miR-6749-3p
- hsa-miR-26b-5p
- hsa-miR-194-5p
- hsa-miR-192-5p
- hsa-miR-3609
- hsa-miR-519d-3p
- hsa-miR-103a-3p
- hsa-miR-20a-5p
- hsa-miR-199a-5p
- hsa-miR-4673
- hsa-miR-4796-3p
- hsa-miR-34b-5p
- hsa-miR-627-3p
